LSM1 (Homo sapiens): relations recorded in MSigDB transcription factor motif sets

LSM1 has its expression controlled by ETS1; GABPA; GABPB2; LEF1; NRF1; SP1.